# MP_ABNORMAL_UTERINE_CERVIX_MORPHOLOGY

Organism: Mus musculus
Source: MSigDB 2026.2.Mm, Mammalian Phenotype Ontology

any structural anomaly of the lower opening of the uterus to the vagina

Members (11):
Antxr2, Brca1, Cftr, Fancl, Hoxa13, Kiss1r, Lhfpl2, Loxl1, Ovol1, Pax8, Trp63

Exact source: MP:0001135
